# Londamocitinib

Organism: Homo sapiens
Source: Probes & Drugs

Targets (4):
- JAK2 (Janus kinase 2): inhibitor; biochemical pActivity 5.91; cellular pActivity 6.04
- JAK1 (Janus kinase 1): inhibitor; biochemical pActivity 8.52; cellular pActivity 9.27
- TYK2 (tyrosine kinase 2): cellular pActivity 6.18
- JAK3 (Janus kinase 3): inhibitor
